# developmental delay and seizures with or without movement abnormalities

Organism: Xenopus laevis
Source: Alliance of Genome Resources disease annotations
Evidence codes: IEA electronic annotation

A syndromic intellectual disability characterized by global developmental delay, variable intellectual disability, and early-onset seizures with a myoclonic component that has material basis in heterozygous mutation in the DHDDS gene on chromosome 1p36.

Associated genes (2):
- dhdds.L (dehydrodolichyl diphosphate synthase subunit L homeolog): implicated via orthology, IEA based on DHDDS (Hsa)
- dhdds.S (dehydrodolichyl diphosphate synthase subunit S homeolog): implicated via orthology, IEA based on DHDDS (Hsa)

Identifier: DOID:0080473
Synonyms: DEDSM
Parent terms: is a autosomal dominant disease; is a syndromic intellectual disability; is a epilepsy
